ZXDB (zinc finger X-linked duplicated B)
Homo sapiens, ChEA3, ARCHS4 co-expression library

Content: the 300 genes whose expression follows the factor's most closely across public RNA-seq samples

Co-expressed genes (300):
CPS1, PPP1R15B, PDE4D, SLC38A2, ICE1, NUFIP2, AFF4, PTP4A1, ZXDA, SLC30A1, ZNF831, CREBZF, GLP2R, RNF169, TIPARP, PZP, GOLPH3, MRPS30, SIK1, SMCR8, IPO7, NPY4R, BTBD3, PLK2, TEAD1,
EXOC8, PIP5K1A, RBM15, OR4A5, EIF4B, PDE3A, NPY4R2, SP1, CHML, ATXN1L, SERF2, ETF1, RLIM, SELENOI, PURB, PPTC7, CCNT1, CCDC6, NDUFA5P5, CD55, MARS2, PANK3, LY6K, ARFGEF2, UBQLN1,
LIFR, TNPO1, DUSP16, NSUN2, CLPTM1L, RBM12, GTF3C4, SLC7A5, UHMK1, SMAD6, TMED7, BPNT2, CANX, ESYT2, TASOR, TJP1, HUWE1, TAF1D, OR1S2, LAMA1, DAG1, SPIN1, PTAR1, GSK3B, SLC38A1,
ECEL1, BMP2, CSRNP1, RBX1, SERTAD2, PCNX1, AFF1, CERKL, USP24, EEIG2, SNRPD2, ELOB, FEM1B, PRKDC, AP1G1, CREB3L2, MAT2A, OR1S1, URB2, COX6B1, WNK1, RASGRP1, UBL5, RPRD2, CRTC3,
NUP153, SLC7A6, SPINT5P, MED13, NCKAP1, CLTC, ZFP91, COXFA4, NDUFA3, NR3C1, RHOB, KRT40, CTAG2, TM4SF1, UQCR10, EEIG1, EIF4G2, SACK1G, ELOCP4, MTRNR2L8, NMTRS-TGA3-1, IGHD1-1, IGHD1-14, IGHD1-20, IGHD1-26,
IGHD1-7, IGHD1OR15-1A, IGHD1OR15-1B, IGHD2-21, IGHD4-11, IGHD4-17, IGHD4-23, IGHD4-4, IGHD4OR15-4A, IGHD4OR15-4B, IGHD5-12, IGHD5-18, IGHD5-24, IGHD5-5, IGHD5OR15-5A, IGHD5OR15-5B, IGHD6-13, IGHD6-19, IGHD6-25, IGHD6-6, IGHD7-27, IGHVIII-22-2, TRBD1, TRDD1, TRDD2,
TRDD3, TRIM60P10Y, BLTP2, ROMO1, IGHD3OR15-3A, IGHD3OR15-3B, ASAP2, TSPY21P, KRTAP5-14P, SETD7, ELOCP13, ABLIM1, PATL1, CAPRIN1, HIPK1, HACD2, SF1, ZKSCAN8, TCF20, PDS5A, YWHAEP2, TPT1, FAM120A, TXNRD1, TSPY16P,
MYO1E, ZNF460, NDUFA13, AP2B1, EIF4A2, AMER1, IGHD2OR15-2A, IGHD2OR15-2B, TMEM258, ELOCP9, MTND3P3, MAGEA6, DDX3X, LRPPRC, ECPAS, CDY8P, PRPF8, CNOT1, ANAPC11, NEDD8, STRN, COX5B, COX6A1, JADE2, ROCK2,
HIVEP2, KDM5C, CDKN1B, ANKRD52, OST4, ATP5MG, SGMS2, SERBP1, TNKS2, MBNL2, ERCC6, SMG7, PHLDB2, LRRC58, UQCR11, ATP5ME, ANAPC1, ATP5MF, ARL5B, FOSL2, ZBTB5, MTRNR2L6, NOP10, SEC16A, IRS2,
ATMIN, DOCK1, PTBP3, ELK4, MTND3P20, ZNF800, SLC71A1, MTMR1, PAM, NFAT5, MAP7, NDUFA2, PHPT1, ATP11B, ELOCP10, ELOCP34, NDUFA6, POM121, TRA2B, NDUFB8, KTN1, PET100, MEX3C, NOP9, LDLR,
IGKV2D-36, TNFRSF21, RAD21, MCL1, LATS2, XPO1, MRPL52, TLL1, LNPEP, GNG5, UBQLN2, ASXL1, POLR2F, RPS6KA3, FAM91A1, AFTPH, ARHGAP35, MED13L, MSL2, TRAM1, SLC27A2, CCDC47, POLR2L, FCMR, NDUFA11,
TASOR2, SOWAHA, MYC, OAZ1, GNG12, TSLIG1, EFR3A, ZC3H11A, NOTCH2, RANBP2, NDUFS5, LAMTOR2, STT3B, TGOLN2, PARK7, BTAF1, TIMM8B, TMEM185B, IQGAP1, ITPRID2, RAD23B, NR1D1, ERRFI1, CD46, ZNF646
